Organism: Rattus norvegicus
Source: Gene Ontology annotations
Aspect: molecular function
Evidence codes: IEA electronic annotation; ISO sequence orthology; ISS sequence or structural similarity

Genes annotated directly (1):
- Slc39a4 (solute carrier family 39 member 4): enables, ISS; IEA; ISO

GO term: zinc ion sensor activity
Binding to and responding, e.g. by conformational change, to changes in the cellular level of zinc.
Identifier: GO:0106219
Parent terms: is a metal ion sensor activity
